# MP:0004601 abnormal vertebral spinous process morphology

Organism: Mus musculus
Source: Enrichr library MGI Mammalian Phenotype 2017
Set type: genes associated with a phenotype

Genes (10):
Rarg, Rpl38, Pip4k2b, Twsg1, Bmp4, Cdx1, Col12a1, Bmp5, Hgs, Grhl3
